GO term: 16S rRNA (guanine(1207)-N(2))-methyltransferase activity
Species: Pseudomonas aeruginosa PAO1
Database: Gene Ontology annotations
Description: Catalysis of the reaction: S-adenosyl-L-methionine + guanosine(1207) in 16S rRNA = N(2)-methylguanosine(1207) in 16S rRNA + S-adenosyl-L-homocysteine.
Identifier: GO:0052914
Parent terms: is a rRNA (guanine-N2-)-methyltransferase activity
Aspect: molecular function
Evidence codes: IEA electronic annotation

Genes annotated directly (1):
- PA4627 (16S rRNA methyltransferase): enables, IEA
